# GCUCGAC

Organism: Rattus norvegicus
Source: miEAA, miRBase Seed family mature

microRNAs (1):
rno-miR-434-5p
